secretion by tissue
Homo sapiens, Harmonizome dataset GO Biological Process Annotations 2015

The controlled release of a substance by a tissue. (Gene Ontology, GO_0032941)

Link: http://amigo.geneontology.org/amigo/term/GO:0032941
Set type: biological process

Genes (60):
AGR2, APLN, APRT, AQP1, AQP5, ATP2B2, ATP7A, ATP7B, CAD, CAV1, CCND1, CDO1, CELSR2, CHRM1, CHRM3, CHUK, COPA, CREB1, CSN2, CSN3, DDR1, DHODH, EIF2AK3, ERBB4, FGF10,
FOXB1, GHRHR, GPAT4, HIF1A, HK2, JHY, KCNN4, LACRT, MED1, NCOA1, NEURL1, NPR3, OXTR, PPAT, PRL, PRLR, SCT, SLC29A1, SLC4A5, SLC6A3, STAT5A, STAT5B, STATH, TP73, TRPC1,
UCN, UMPS, UPRT, USF2, VAMP2, VAMP3, VAMP8, VDR, VEGFA, XDH
